synaptic vesicle lumen
Mus musculus, Gene Ontology annotations

The volume enclosed by the synaptic vesicle membrane.

Identifier: GO:0034592
Parent terms: is a cytoplasmic vesicle lumen; part of synaptic vesicle
Aspect: cellular component
Evidence codes: IEA electronic annotation; ISO sequence orthology

Genes annotated directly (1):
- Penk (preproenkephalin): is active in, ISO; IEA
